Relations of Homo sapiens LIN28A in curated interaction databases, through Pathway Commons

LIN28A interacts with AATF (BioGRID) [PMID 24778252, 33961781]; ABCF1 (IntAct) [PMID 34816099]; ABT1 (BioGRID) [PMID 33961781]; ACACA (IntAct) [PMID 34816099]; ACTL6A (IntAct) [PMID 34816099]; ACTR1A (IntAct) [PMID 34816099]; ADAR (IntAct) [PMID 34816099]; ADNP (BioGRID) [PMID 32533114]; AGPS (IntAct) [PMID 34816099]; AKAP1 (IntAct) [PMID 34816099]; AKAP13 (IntAct) [PMID 34816099]; AKAP8 (IntAct) [PMID 34816099]; AKAP8L (IntAct) [PMID 34816099]; ANK2 (IntAct) [PMID 34816099]; AP2M1 (IntAct) [PMID 34816099]; APOBEC3B (BioGRID) [PMID 33961781]; APOBEC3C (BioGRID) [PMID 33961781]; APOBEC3F (BioGRID) [PMID 33961781]; ARHGEF2 (IntAct) [PMID 34816099]; ARID1A (IntAct) [PMID 34816099]; ARID1B (IntAct) [PMID 34816099]; ARID2 (IntAct) [PMID 34816099]; ASF1A (IntAct) [PMID 34816099]; ASF1B (IntAct) [PMID 34816099]; ATAD3A (IntAct) [PMID 34816099].
LIN28A interacts with ATP5F1C (IntAct) [PMID 34816099]; ATP5MF (IntAct) [PMID 34816099]; ATP6AP1 (IntAct) [PMID 34816099]; ATP6AP2 (IntAct) [PMID 34816099]; ATP6V0C (IntAct) [PMID 34816099]; ATXN2L (IntAct) [PMID 34816099]; BCAS2 (IntAct/BioGRID) [PMID 33961781, 34816099]; BCKDHA (IntAct) [PMID 34816099]; BCL7A (IntAct) [PMID 34816099]; BMS1 (IntAct/BioGRID) [PMID 33961781, 34816099]; BRD8 (IntAct) [PMID 34816099]; BRIX1 (IntAct/BioGRID) [PMID 24778252, 33961781, 34816099]; BUD13 (BioGRID) [PMID 33961781]; BYSL (IntAct/BioGRID) [PMID 24778252, 34816099]; C1orf35 (BioGRID) [PMID 33961781]; C7orf50 (IntAct/BioGRID) [PMID 33961781, 34816099]; C8orf33 (IntAct/BioGRID) [PMID 33961781, 34816099]; CACTIN (BioGRID) [PMID 33961781]; CAPRIN1 (IntAct) [PMID 34816099]; CAPZA1 (IntAct) [PMID 34816099]; CARM1 (IntAct) [PMID 34816099]; CASC3 (BioGRID) [PMID 33961781]; CCAR1 (IntAct) [PMID 34816099]; CCDC137 (BioGRID) [PMID 33961781]; CCDC86 (BioGRID) [PMID 33961781].
LIN28A interacts with CCT5 (IntAct) [PMID 34816099]; CDC5L (IntAct/BioGRID) [PMID 24778252, 33961781, 34816099]; CDK12 (BioGRID) [PMID 33961781]; CDK13 (IntAct) [PMID 34816099]; CDKN2AIP (BioGRID) [PMID 33961781]; CEBPZ (BioGRID) [PMID 33961781]; CENPV (IntAct) [PMID 34816099]; CHD7 (IntAct) [PMID 34816099]; CHERP (IntAct/BioGRID) [PMID 33961781, 34816099]; CIAO1 (IntAct) [PMID 34816099]; CLK3 (BioGRID) [PMID 33961781]; CMAS (IntAct) [PMID 34816099]; CMSS1 (BioGRID) [PMID 33961781]; CNN3 (IntAct) [PMID 34816099]; CNP (IntAct) [PMID 34816099]; CPSF1 (IntAct) [PMID 34816099]; CPSF3 (IntAct) [PMID 34816099]; CPSF4 (IntAct) [PMID 34816099]; CPSF6 (IntAct) [PMID 34816099]; CRNKL1 (BioGRID) [PMID 33961781]; CSNK2A1 (IntAct) [PMID 34816099]; CTCF (IntAct/BioGRID) [PMID 33961781, 34816099]; DAP3 (IntAct/BioGRID) [PMID 33961781, 34816099]; DCD (IntAct/BioGRID) [PMID 24981860]; DDX1 (IntAct) [PMID 34816099].
LIN28A interacts with DDX10 (IntAct/BioGRID) [PMID 33961781, 34816099]; DDX17 (IntAct) [PMID 34816099]; DDX18 (IntAct/BioGRID) [PMID 33961781, 34816099]; DDX21 (IntAct) [PMID 34816099]; DDX24 (IntAct/BioGRID) [PMID 33961781, 34816099]; DDX28 (IntAct/BioGRID) [PMID 33961781, 34816099]; DDX31 (IntAct/BioGRID) [PMID 33961781, 34816099]; DDX3X (IntAct) [PMID 34816099]; DDX41 (BioGRID) [PMID 24778252]; DDX47 (IntAct) [PMID 34816099]; DDX5 (IntAct) [PMID 34816099]; DDX50 (IntAct/BioGRID) [PMID 24778252, 33961781, 34816099]; DDX52 (IntAct) [PMID 34816099]; DDX54 (IntAct/BioGRID) [PMID 33961781, 34816099]; DDX55 (BioGRID) [PMID 33961781]; DDX56 (IntAct/BioGRID) [PMID 33961781, 34816099]; DDX6 (IntAct) [PMID 34816099]; DEK (IntAct) [PMID 34816099]; DHX15 (IntAct) [PMID 34816099]; DHX30 (IntAct/BioGRID) [PMID 33961781, 34816099]; DHX36 (IntAct/BioGRID) [PMID 24778252, 33961781, 34816099]; DHX57 (IntAct/BioGRID) [PMID 24778252, 33961781, 34816099]; DHX8 (BioGRID) [PMID 24778252, 33961781]; DHX9 (IntAct) [PMID 34816099]; DICER1 (IntAct/BioGRID) [PMID 33961781, 34816099].
LIN28A interacts with DIDO1 (IntAct) [PMID 34816099]; DIMT1 (IntAct/BioGRID) [PMID 33961781, 34816099]; DIS3L2 (BioGRID) [PMID 33961781]; DKC1 (IntAct/BioGRID) [PMID 24778252, 33961781, 34816099]; DNAJA1 (IntAct) [PMID 34816099]; DNAJC9 (IntAct) [PMID 34816099]; DPF2 (IntAct) [PMID 34816099]; DUSP11 (BioGRID) [PMID 33961781]; DYNLL2 (IntAct) [PMID 34816099]; EBNA1BP2 (IntAct/BioGRID) [PMID 24778252, 33961781, 34816099]; EDEM1 (IntAct) [PMID 34816099]; EFTUD2 (IntAct) [PMID 34816099]; EIF2AK2 (IntAct) [PMID 34816099]; EIF3B (IntAct) [PMID 34816099]; EIF3D (IntAct) [PMID 34816099]; EIF3F (IntAct) [PMID 34816099]; EIF4G1 (IntAct) [PMID 34816099]; EIF6 (IntAct) [PMID 34816099]; ELAVL2 (IntAct) [PMID 34816099]; ELAVL3 (IntAct) [PMID 34816099]; ELP1 (IntAct) [PMID 34816099]; ELP3 (IntAct) [PMID 34816099]; EMSY (IntAct) [PMID 34816099]; EP400 (IntAct) [PMID 34816099]; EPB41L5 (BioGRID) [PMID 33961781].
LIN28A interacts with ERAL1 (BioGRID) [PMID 33961781]; ERI1 (IntAct) [PMID 34816099]; ERLIN1 (IntAct) [PMID 34816099]; ERLIN2 (IntAct) [PMID 34816099]; EXOSC10 (IntAct) [PMID 34816099]; EXOSC2 (IntAct) [PMID 34816099]; EXOSC3 (IntAct) [PMID 34816099]; EXOSC6 (IntAct) [PMID 34816099]; EXOSC7 (IntAct) [PMID 34816099]; EXOSC9 (IntAct) [PMID 34816099]; EZH2 (BioGRID) [PMID 27634302]; FAM111A (BioGRID) [PMID 33961781]; FAM120A (IntAct/BioGRID) [PMID 33961781, 34816099]; FARS2 (BioGRID) [PMID 33961781]; FASTKD2 (BioGRID) [PMID 24778252, 33961781]; FAU (IntAct) [PMID 34816099]; FBL (IntAct/BioGRID) [PMID 24778252, 34816099]; FBLL1 (BioGRID) [PMID 33961781]; FBXL19-AS1 (BioGRID) [PMID 31140103]; FIP1L1 (IntAct) [PMID 34816099]; FMR1 (IntAct) [PMID 34816099]; FRG1 (IntAct) [PMID 34816099]; FTSJ3 (IntAct/BioGRID) [PMID 33961781, 34816099]; FXR1 (IntAct) [PMID 34816099]; FXR2 (IntAct) [PMID 34816099].
LIN28A interacts with G3BP1 (IntAct) [PMID 34816099]; G3BP2 (IntAct) [PMID 34816099]; GADD45GIP1 (BioGRID) [PMID 24778252, 33961781]; GAPDH (IntAct) [PMID 25702638]; GAPVD1 (IntAct) [PMID 34816099]; GATAD1 (IntAct) [PMID 34816099]; GLE1 (BioGRID) [PMID 33961781]; GLYR1 (IntAct/BioGRID) [PMID 33961781, 34816099]; GNL2 (IntAct/BioGRID) [PMID 33961781, 34816099]; GNL3 (IntAct) [PMID 34816099]; GPATCH11 (BioGRID) [PMID 33961781]; GRSF1 (IntAct) [PMID 34816099]; GRWD1 (IntAct) [PMID 34816099]; GTF3C1 (IntAct) [PMID 34816099]; GTF3C2 (IntAct) [PMID 34816099]; GTF3C4 (IntAct) [PMID 34816099]; GTPBP1 (IntAct) [PMID 34816099]; GTPBP4 (IntAct/BioGRID) [PMID 33961781, 34816099]; H1-0 (BioGRID) [PMID 24778252]; H1-10 (IntAct) [PMID 34816099]; H1-2 (IntAct/BioGRID) [PMID 33961781, 34816099]; H1-3 (IntAct) [PMID 34816099]; H1-4 (IntAct/BioGRID) [PMID 24981860, 34816099]; H1-5 (IntAct) [PMID 34816099]; H1-6 (BioGRID) [PMID 33961781].
LIN28A interacts with H2AC11 (IntAct/BioGRID) [PMID 24981860, 34816099]; H2AC12 (IntAct) [PMID 34816099]; H2AC13 (IntAct/BioGRID) [PMID 24981860, 34816099]; H2AC14 (IntAct) [PMID 34816099]; H2AC15 (IntAct/BioGRID) [PMID 24981860, 34816099]; H2AC16 (IntAct/BioGRID) [PMID 24981860, 34816099]; H2AC17 (IntAct/BioGRID) [PMID 24981860, 34816099]; H2AC18 (IntAct) [PMID 34816099]; H2AC19 (IntAct) [PMID 34816099]; H2AC20 (IntAct/BioGRID) [PMID 33961781, 34816099]; H2AC7 (IntAct) [PMID 34816099]; H2AJ (IntAct) [PMID 34816099]; H2AX (IntAct/BioGRID) [PMID 33961781, 34816099]; H2AZ1 (IntAct) [PMID 34816099]; H2AZ2 (IntAct) [PMID 34816099]; H2BC26 (IntAct) [PMID 34816099]; H3-3A (IntAct) [PMID 34816099]; H3-3B (IntAct) [PMID 34816099]; H3C1 (IntAct) [PMID 34816099]; H3C10 (IntAct) [PMID 34816099]; H3C11 (IntAct) [PMID 34816099]; H3C12 (IntAct) [PMID 34816099]; H3C13 (IntAct) [PMID 34816099]; H3C14 (IntAct) [PMID 34816099]; H3C15 (IntAct) [PMID 34816099].
LIN28A interacts with H3C2 (IntAct) [PMID 34816099]; H3C3 (IntAct) [PMID 34816099]; H3C4 (IntAct) [PMID 34816099]; H3C6 (IntAct) [PMID 34816099]; H3C7 (IntAct) [PMID 34816099]; H3C8 (IntAct) [PMID 34816099]; HACD3 (IntAct) [PMID 34816099]; HELZ (BioGRID) [PMID 33961781]; HERC5 (BioGRID) [PMID 33961781]; HJURP (BioGRID) [PMID 33961781]; HMBOX1 (IntAct) [PMID 34816099]; HNRNPA0 (IntAct) [PMID 34816099]; HNRNPA1 (IntAct) [PMID 34816099]; HNRNPA2B1 (IntAct) [PMID 34816099]; HNRNPA3 (IntAct/BioGRID) [PMID 24778252, 34816099]; HNRNPAB (IntAct/BioGRID) [PMID 24778252, 34816099]; HNRNPC (IntAct/BioGRID) [PMID 33961781, 34816099]; HNRNPD (IntAct) [PMID 34816099]; HNRNPDL (IntAct) [PMID 34816099]; HNRNPF (IntAct) [PMID 34816099]; HNRNPH1 (IntAct) [PMID 34816099]; HNRNPH2 (IntAct) [PMID 34816099]; HNRNPH3 (IntAct) [PMID 34816099]; HNRNPK (IntAct) [PMID 34816099]; HNRNPL (IntAct) [PMID 34816099].
LIN28A interacts with HNRNPLL (IntAct) [PMID 34816099]; HNRNPR (IntAct) [PMID 34816099]; HNRNPU (IntAct) [PMID 34816099]; HNRNPUL1 (IntAct) [PMID 34816099]; HNRNPUL2 (IntAct/BioGRID) [PMID 24778252, 34816099]; HP1BP3 (IntAct/BioGRID) [PMID 24778252, 34816099]; HTT (IntAct) [PMID 32814053]; IFIT5 (BioGRID) [PMID 24778252]; IGF2BP1 (IntAct/BioGRID) [PMID 24981860]; IGF2BP3 (IntAct/BioGRID) [PMID 24778252, 24981860, 33961781, 34816099]; ILF2 (IntAct) [PMID 34816099]; ILF3 (IntAct) [PMID 34816099]; IMP3 (IntAct/BioGRID) [PMID 33961781, 34816099]; IPO4 (IntAct) [PMID 34816099]; IREB2 (BioGRID) [PMID 33961781]; KDM5A (IntAct) [PMID 34816099]; KHDRBS1 (IntAct) [PMID 34816099]; KHSRP (IntAct) [PMID 34816099]; KIF2A (IntAct) [PMID 34816099]; KNOP1 (IntAct) [PMID 34816099]; KPNA2 (IntAct) [PMID 25702638, 34816099]; KPNA4 (BioGRID) [PMID 24778252]; KPNA6 (IntAct) [PMID 34816099]; KRI1 (IntAct/BioGRID) [PMID 24778252, 33961781, 34816099]; KRR1 (IntAct/BioGRID) [PMID 24778252, 33961781, 34816099].
LIN28A interacts with KRT75 (IntAct) [PMID 34816099]; KRT79 (IntAct) [PMID 34816099]; KYAT3 (BioGRID) [PMID 24778252]; L1TD1 (IntAct/BioGRID) [PMID 22162396, 25702638]; LARP1 (IntAct/BioGRID) [PMID 24778252, 24981860, 33961781, 34816099]; LARP1B (BioGRID) [PMID 33961781]; LARP4 (IntAct/BioGRID) [PMID 24778252, 33961781, 34816099]; LARP4B (BioGRID) [PMID 24778252]; LARP7 (BioGRID) [PMID 24778252, 33961781]; LIN28B (IntAct/BioGRID) [PMID 33961781, 34816099]; LLPH (IntAct) [PMID 34816099]; LSM14B (IntAct) [PMID 34816099]; LTV1 (IntAct/BioGRID) [PMID 24778252, 33961781, 34816099]; LUC7L (BioGRID) [PMID 33961781]; LYAR (IntAct) [PMID 34816099]; MAGED1 (IntAct) [PMID 34816099]; MAK16 (BioGRID) [PMID 33961781]; MAP7D1 (IntAct) [PMID 34816099]; MAPK6 (IntAct) [PMID 34816099]; MATR3 (IntAct) [PMID 34816099]; MCM4 (IntAct) [PMID 34816099]; MCM7 (IntAct) [PMID 34816099]; MED18 (IntAct/BioGRID) [PMID 24981860]; MEPCE (BioGRID) [PMID 24778252, 33961781]; METTL17 (BioGRID) [PMID 24778252].
LIN28A interacts with MEX3A (IntAct) [PMID 34816099]; MIR1-1 (BioGRID) [PMID 28431233]; MIR1-2 (BioGRID) [PMID 28431233]; MIR106A (BioGRID) [PMID 28431233]; MIR106B (BioGRID) [PMID 28431233]; MIR107 (BioGRID) [PMID 28431233]; MIR10B (BioGRID) [PMID 28431233]; MIR122 (BioGRID) [PMID 28431233]; MIR128-1 (BioGRID) [PMID 28431233]; MIR128-2 (BioGRID) [PMID 28431233]; MIR138-1 (BioGRID) [PMID 28431233]; MIR138-2 (BioGRID) [PMID 28431233]; MIR140 (BioGRID) [PMID 28431233]; MIR141 (BioGRID) [PMID 28431233]; MIR143 (BioGRID) [PMID 28431233]; MIR145 (BioGRID) [PMID 28431233]; MIR155 (BioGRID) [PMID 28431233]; MIR15A (BioGRID) [PMID 28431233]; MIR15B (BioGRID) [PMID 28431233]; MIR16-1 (BioGRID) [PMID 28431233]; MIR16-2 (BioGRID) [PMID 28431233]; MIR17 (BioGRID) [PMID 28431233]; MIR18A (BioGRID) [PMID 28431233]; MIR18B (BioGRID) [PMID 28431233]; MIR199A1 (BioGRID) [PMID 28431233].
LIN28A interacts with MIR199A2 (BioGRID) [PMID 28431233]; MIR19A (BioGRID) [PMID 28431233]; MIR19B1 (BioGRID) [PMID 28431233]; MIR19B2 (BioGRID) [PMID 28431233]; MIR200A (BioGRID) [PMID 28431233]; MIR200B (BioGRID) [PMID 28431233]; MIR200C (BioGRID) [PMID 28431233]; MIR205 (BioGRID) [PMID 28431233]; MIR206 (BioGRID) [PMID 28431233]; MIR20A (BioGRID) [PMID 28431233]; MIR20B (BioGRID) [PMID 28431233]; MIR21 (BioGRID) [PMID 28431233]; MIR214 (BioGRID) [PMID 28431233]; MIR221 (BioGRID) [PMID 28431233]; MIR222 (BioGRID) [PMID 28431233]; MIR25 (BioGRID) [PMID 28431233]; MIR29A (BioGRID) [PMID 28431233]; MIR29B1 (BioGRID) [PMID 28431233]; MIR29B2 (BioGRID) [PMID 28431233]; MIR29C (BioGRID) [PMID 28431233]; MIR31 (BioGRID) [PMID 28431233]; MIR34A (BioGRID) [PMID 28431233]; MIR34B (BioGRID) [PMID 28431233]; MIR34C (BioGRID) [PMID 28431233]; MIR363 (BioGRID) [PMID 25457611, 28431233].
LIN28A interacts with MIR429 (BioGRID) [PMID 28431233]; MIR451A (BioGRID) [PMID 28431233]; MIR7-2 (BioGRID) [PMID 28431233]; MIR7-3 (BioGRID) [PMID 28431233]; MIR9-1 (BioGRID) [PMID 28431233]; MIR9-2 (BioGRID) [PMID 28431233]; MIR92A2 (BioGRID) [PMID 28431233]; MIR93 (BioGRID) [PMID 28431233]; MIR98 (BioGRID) [PMID 28431233]; MIRLET7A1 (BioGRID) [PMID 25457611, 28431233]; MIRLET7A2 (BioGRID) [PMID 28431233]; MIRLET7A3 (BioGRID) [PMID 28431233]; MIRLET7B (BioGRID) [PMID 28431233]; MIRLET7C (BioGRID) [PMID 28431233]; MIRLET7D (BioGRID) [PMID 28431233]; MIRLET7E (BioGRID) [PMID 28431233]; MIRLET7F1 (BioGRID) [PMID 28431233]; MIRLET7F2 (BioGRID) [PMID 28431233]; MIRLET7G (BioGRID) [PMID 28431233]; MIRLET7I (BioGRID) [PMID 28431233]; MORF4L1 (IntAct) [PMID 34816099]; MOV10 (IntAct/BioGRID) [PMID 33961781, 34816099]; MPHOSPH10 (BioGRID) [PMID 33961781]; MRGBP (IntAct) [PMID 34816099]; MRM3 (IntAct) [PMID 34816099].
LIN28A interacts with MRPL1 (BioGRID) [PMID 33961781]; MRPL10 (BioGRID) [PMID 33961781]; MRPL11 (IntAct/BioGRID) [PMID 33961781, 34816099]; MRPL12 (IntAct) [PMID 34816099]; MRPL13 (BioGRID) [PMID 33961781]; MRPL15 (IntAct/BioGRID) [PMID 33961781, 34816099]; MRPL16 (BioGRID) [PMID 33961781]; MRPL17 (BioGRID) [PMID 33961781]; MRPL2 (BioGRID) [PMID 33961781]; MRPL20 (BioGRID) [PMID 33961781]; MRPL21 (BioGRID) [PMID 33961781]; MRPL22 (BioGRID) [PMID 33961781]; MRPL23 (IntAct) [PMID 34816099]; MRPL24 (BioGRID) [PMID 33961781]; MRPL27 (BioGRID) [PMID 33961781]; MRPL28 (BioGRID) [PMID 33961781]; MRPL3 (BioGRID) [PMID 33961781]; MRPL30 (BioGRID) [PMID 33961781]; MRPL32 (BioGRID) [PMID 33961781]; MRPL38 (BioGRID) [PMID 33961781]; MRPL4 (IntAct/BioGRID) [PMID 33961781, 34816099]; MRPL40 (BioGRID) [PMID 33961781]; MRPL42 (BioGRID) [PMID 33961781]; MRPL45 (IntAct) [PMID 34816099]; MRPL46 (BioGRID) [PMID 33961781].
LIN28A interacts with MRPL47 (IntAct/BioGRID) [PMID 33961781, 34816099]; MRPL48 (BioGRID) [PMID 33961781]; MRPL49 (IntAct) [PMID 34816099]; MRPL50 (BioGRID) [PMID 33961781]; MRPL54 (IntAct) [PMID 34816099]; MRPL55 (BioGRID) [PMID 33961781]; MRPL57 (BioGRID) [PMID 33961781]; MRPL58 (BioGRID) [PMID 24778252]; MRPL9 (BioGRID) [PMID 33961781]; MRPS10 (BioGRID) [PMID 33961781]; MRPS11 (IntAct) [PMID 34816099]; MRPS14 (BioGRID) [PMID 33961781]; MRPS15 (BioGRID) [PMID 33961781]; MRPS16 (IntAct/BioGRID) [PMID 33961781, 34816099]; MRPS17 (IntAct) [PMID 34816099]; MRPS18A (BioGRID) [PMID 33961781]; MRPS18B (BioGRID) [PMID 33961781]; MRPS18C (BioGRID) [PMID 33961781]; MRPS2 (IntAct) [PMID 34816099]; MRPS22 (IntAct) [PMID 34816099]; MRPS24 (BioGRID) [PMID 33961781]; MRPS25 (BioGRID) [PMID 33961781]; MRPS26 (BioGRID) [PMID 33961781]; MRPS27 (IntAct/BioGRID) [PMID 33961781, 34816099]; MRPS28 (IntAct) [PMID 34816099].
LIN28A interacts with MRPS30 (BioGRID) [PMID 33961781]; MRPS31 (IntAct/BioGRID) [PMID 33961781, 34816099]; MRPS34 (IntAct/BioGRID) [PMID 33961781, 34816099]; MRPS35 (IntAct/BioGRID) [PMID 33961781, 34816099]; MRPS6 (IntAct) [PMID 34816099]; MRPS7 (BioGRID) [PMID 33961781]; MRPS9 (IntAct/BioGRID) [PMID 33961781, 34816099]; MSI1 (IntAct) [PMID 34816099]; MSI2 (IntAct) [PMID 34816099]; MTDH (IntAct) [PMID 34816099]; MTERF3 (BioGRID) [PMID 33961781]; MTPAP (IntAct) [PMID 34816099]; MTREX (IntAct) [PMID 34816099]; MYBBP1A (IntAct) [PMID 34816099]; MYEF2 (IntAct) [PMID 34816099]; NANOG (IntAct) [PMID 25702638]; NAP1L1 (IntAct) [PMID 34816099]; NAT10 (IntAct/BioGRID) [PMID 33961781, 34816099]; NCBP1 (IntAct/BioGRID) [PMID 24778252, 33961781, 34816099]; NCBP2 (BioGRID) [PMID 24778252]; NCBP3 (IntAct) [PMID 34816099]; NCL (IntAct/BioGRID) [PMID 33961781, 34816099]; NFYA (IntAct) [PMID 34816099]; NFYC (IntAct) [PMID 34816099]; NGDN (BioGRID) [PMID 33961781].
LIN28A interacts with NGRN (BioGRID) [PMID 33961781]; NHP2 (IntAct/BioGRID) [PMID 24778252, 34816099]; NIFK (IntAct/BioGRID) [PMID 33961781, 34816099]; NIN (IntAct) [PMID 34816099]; NIP7 (BioGRID) [PMID 33961781]; NKRF (IntAct/BioGRID) [PMID 33961781, 34816099]; NOA1 (BioGRID) [PMID 24778252, 33961781]; NOB1 (BioGRID) [PMID 24778252]; NOC2L (BioGRID) [PMID 33961781]; NOC3L (BioGRID) [PMID 24778252]; NOC4L (IntAct/BioGRID) [PMID 33961781, 34816099]; NOL10 (BioGRID) [PMID 33961781]; NOL6 (IntAct/BioGRID) [PMID 24778252, 34816099]; NOM1 (BioGRID) [PMID 33961781]; NOP10 (BioGRID) [PMID 24778252]; NOP14 (BioGRID) [PMID 33961781]; NOP16 (IntAct) [PMID 34816099]; NOP2 (IntAct/BioGRID) [PMID 24778252, 34816099]; NOP53 (BioGRID) [PMID 33961781]; NOP56 (IntAct) [PMID 34816099]; NOP58 (IntAct) [PMID 34816099]; NOP9 (BioGRID) [PMID 33961781]; NPM1 (IntAct) [PMID 34816099]; NSA2 (BioGRID) [PMID 33961781]; NSD2 (IntAct/BioGRID) [PMID 33961781, 34816099].
LIN28A interacts with NUDT21 (IntAct) [PMID 34816099]; NUFIP2 (IntAct) [PMID 34816099]; NUMA1 (IntAct) [PMID 34816099]; NUP35 (IntAct) [PMID 34816099]; NUSAP1 (IntAct) [PMID 34816099]; OTUD5 (IntAct) [PMID 34816099]; PABPC1 (IntAct/BioGRID) [PMID 24981860, 33961781, 34816099]; PABPC4 (IntAct/BioGRID) [PMID 24981860, 34816099]; PABPC4L (BioGRID) [PMID 33961781]; PABPN1 (IntAct) [PMID 34816099]; PAF1 (IntAct) [PMID 34816099]; PAIP2 (IntAct) [PMID 34816099]; PAK1IP1 (BioGRID) [PMID 33961781]; PARG (IntAct) [PMID 34816099]; PARP1 (IntAct) [PMID 25702638]; PDCD11 (IntAct/BioGRID) [PMID 33961781, 34816099]; PEG10 (IntAct) [PMID 34816099]; PHAX (BioGRID) [PMID 24778252, 33961781]; PHF10 (IntAct) [PMID 34816099]; PHF12 (IntAct) [PMID 34816099]; PHF6 (IntAct) [PMID 34816099]; PHRF1 (IntAct) [PMID 34816099]; PIP5K1A (IntAct) [PMID 34816099]; PLRG1 (IntAct) [PMID 34816099]; POLR1G (IntAct) [PMID 34816099].
LIN28A interacts with POLR2A (IntAct) [PMID 34816099]; POLR2B (IntAct) [PMID 34816099]; POLR2C (IntAct) [PMID 34816099]; POLR2D (IntAct) [PMID 34816099]; POLR2E (IntAct) [PMID 34816099]; POLR2G (IntAct) [PMID 34816099]; POLR2H (IntAct) [PMID 34816099]; POLR2J (IntAct) [PMID 34816099]; POLR2J2 (IntAct) [PMID 34816099]; POLR2J3 (IntAct) [PMID 34816099]; POP1 (IntAct/BioGRID) [PMID 24778252, 33961781, 34816099]; POU5F1 (IntAct) [PMID 25702638]; PPAN (IntAct/BioGRID) [PMID 24778252, 34816099]; PPP2CA (IntAct) [PMID 34816099]; PPP2CB (IntAct) [PMID 34816099]; PPP2R1A (IntAct) [PMID 34816099]; PPP2R2A (IntAct) [PMID 34816099]; PPP2R2B (IntAct) [PMID 34816099]; PPP2R2D (IntAct) [PMID 34816099]; PPP2R3A (IntAct) [PMID 34816099]; PPP6R3 (IntAct) [PMID 34816099]; PRDM10 (BioGRID) [PMID 33961781]; PRKDC (IntAct) [PMID 34816099]; PRKRA (IntAct/BioGRID) [PMID 33961781, 34816099]; PRP4K (BioGRID) [PMID 33961781].
LIN28A interacts with PRPF19 (IntAct/BioGRID) [PMID 24778252, 34816099]; PRPF3 (BioGRID) [PMID 24778252]; PRPF6 (IntAct) [PMID 34816099]; PRPF8 (IntAct) [PMID 34816099]; PRR3 (BioGRID) [PMID 33961781]; PRRC2A (IntAct) [PMID 34816099]; PRRC2C (IntAct) [PMID 34816099]; PTBP1 (IntAct/BioGRID) [PMID 34133714, 34816099]; PTCD1 (BioGRID) [PMID 24778252, 33961781]; PTCD3 (IntAct/BioGRID) [PMID 33961781, 34816099]; PUM1 (BioGRID) [PMID 33961781]; PUM2 (BioGRID) [PMID 33961781]; PUM3 (IntAct/BioGRID) [PMID 33961781, 34816099]; PURA (IntAct/BioGRID) [PMID 24778252, 33961781, 34816099]; PURB (IntAct/BioGRID) [PMID 33961781, 34816099]; PWP1 (IntAct/BioGRID) [PMID 24778252, 34816099]; QKI (IntAct) [PMID 34816099]; RAE1 (IntAct) [PMID 34816099]; RALY (BioGRID) [PMID 24778252, 33961781]; RBBP4 (IntAct) [PMID 34816099]; RBFOX1 (IntAct) [PMID 34816099]; RBFOX2 (IntAct) [PMID 34816099]; RBM10 (IntAct) [PMID 34816099]; RBM15 (IntAct) [PMID 34816099]; RBM17 (IntAct/BioGRID) [PMID 33961781, 34816099].
LIN28A interacts with RBM19 (IntAct/BioGRID) [PMID 33961781, 34816099]; RBM28 (IntAct/BioGRID) [PMID 24778252, 33961781, 34816099]; RBM3 (IntAct) [PMID 34816099]; RBM34 (BioGRID) [PMID 24778252, 33961781]; RBM39 (BioGRID) [PMID 33961781]; RBM4 (IntAct) [PMID 34816099]; RBM42 (IntAct) [PMID 34816099]; RBM45 (IntAct) [PMID 34816099]; RBM4B (IntAct) [PMID 34816099]; RBM5 (IntAct) [PMID 34816099]; RBMX (IntAct) [PMID 34816099]; RCC1L (BioGRID) [PMID 33961781]; RCC2 (IntAct) [PMID 34816099]; RCN1 (IntAct) [PMID 34816099]; RCN2 (IntAct) [PMID 34816099]; REXO4 (BioGRID) [PMID 33961781]; RFC1 (IntAct) [PMID 34816099]; RFC2 (IntAct) [PMID 34816099]; RFC4 (IntAct) [PMID 34816099]; RFC5 (IntAct) [PMID 34816099]; RNF2 (IntAct) [PMID 34816099]; RPA1 (IntAct) [PMID 34816099]; RPA2 (IntAct) [PMID 34816099]; RPA3 (IntAct) [PMID 34816099]; RPF1 (BioGRID) [PMID 33961781].
LIN28A interacts with RPF2 (BioGRID) [PMID 33961781]; RPL10 (IntAct) [PMID 34816099]; RPL10A (IntAct/BioGRID) [PMID 33961781, 34816099]; RPL11 (BioGRID) [PMID 33961781]; RPL12 (IntAct) [PMID 34816099]; RPL13 (IntAct) [PMID 34816099]; RPL15 (IntAct/BioGRID) [PMID 33961781, 34816099]; RPL17 (IntAct/BioGRID) [PMID 33961781, 34816099]; RPL18 (BioGRID) [PMID 33961781]; RPL21 (IntAct) [PMID 34816099]; RPL22 (IntAct) [PMID 34816099]; RPL23 (IntAct) [PMID 34816099]; RPL23A (IntAct/BioGRID) [PMID 24981860, 34816099]; RPL24 (IntAct) [PMID 34816099]; RPL26 (IntAct/BioGRID) [PMID 33961781, 34816099]; RPL26L1 (IntAct/BioGRID) [PMID 33961781, 34816099]; RPL27 (BioGRID) [PMID 33961781]; RPL27A (IntAct) [PMID 34816099]; RPL28 (IntAct) [PMID 34816099]; RPL29 (IntAct/BioGRID) [PMID 24981860, 34816099]; RPL3 (IntAct/BioGRID) [PMID 33961781, 34816099]; RPL31 (IntAct/BioGRID) [PMID 24981860, 33961781, 34816099]; RPL32 (IntAct) [PMID 34816099]; RPL35 (IntAct/BioGRID) [PMID 24981860, 34816099]; RPL35A (IntAct/BioGRID) [PMID 24981860].
LIN28A interacts with RPL36 (IntAct) [PMID 34816099]; RPL36AL (IntAct/BioGRID) [PMID 33961781, 34816099]; RPL37A (BioGRID) [PMID 33961781]; RPL38 (IntAct) [PMID 34816099]; RPL4 (IntAct/BioGRID) [PMID 33961781, 34816099]; RPL5 (IntAct) [PMID 34816099]; RPL6 (IntAct/BioGRID) [PMID 24981860, 34816099]; RPL7 (IntAct) [PMID 34816099]; RPL7A (IntAct) [PMID 34816099]; RPL7L1 (BioGRID) [PMID 33961781]; RPL8 (IntAct/BioGRID) [PMID 33961781, 34816099]; RPL9 (IntAct/BioGRID) [PMID 33961781, 34816099]; RPL9P7 (IntAct/BioGRID) [PMID 33961781, 34816099]; RPL9P8 (IntAct/BioGRID) [PMID 33961781, 34816099]; RPLP0 (IntAct/BioGRID) [PMID 33961781, 34816099]; RPLP1 (IntAct) [PMID 34816099]; RPLP2 (IntAct/BioGRID) [PMID 33961781, 34816099]; RPRD1A (IntAct) [PMID 34816099]; RPRD1B (IntAct) [PMID 34816099]; RPRD2 (IntAct) [PMID 34816099]; RPS10 (BioGRID) [PMID 33961781]; RPS11 (IntAct) [PMID 34816099]; RPS12 (IntAct) [PMID 34816099]; RPS13 (IntAct/BioGRID) [PMID 33961781, 34816099]; RPS14 (BioGRID) [PMID 33961781].
LIN28A interacts with RPS15 (IntAct/BioGRID) [PMID 33961781, 34816099]; RPS15A (IntAct) [PMID 34816099]; RPS16 (IntAct) [PMID 34816099]; RPS17 (IntAct/BioGRID) [PMID 33961781, 34816099]; RPS19 (IntAct/BioGRID) [PMID 24981860]; RPS2 (IntAct/BioGRID) [PMID 33961781, 34816099]; RPS20 (IntAct/BioGRID) [PMID 33961781, 34816099]; RPS23 (IntAct) [PMID 34816099]; RPS24 (IntAct/BioGRID) [PMID 33961781, 34816099]; RPS25 (IntAct) [PMID 34816099]; RPS26 (IntAct/BioGRID) [PMID 33961781, 34816099]; RPS27 (IntAct) [PMID 34816099]; RPS27A (BioGRID) [PMID 33961781]; RPS27L (IntAct) [PMID 34816099]; RPS29 (IntAct) [PMID 34816099]; RPS3 (BioGRID) [PMID 33961781]; RPS3A (IntAct/BioGRID) [PMID 33961781, 34816099]; RPS4X (IntAct) [PMID 34816099]; RPS4Y1 (IntAct) [PMID 34816099]; RPS4Y2 (BioGRID) [PMID 33961781]; RPS5 (BioGRID) [PMID 33961781]; RPS6 (IntAct) [PMID 34816099]; RPS7 (IntAct) [PMID 34816099]; RPS8 (IntAct) [PMID 34816099]; RPS9 (IntAct) [PMID 34816099].
LIN28A interacts with RPSA (BioGRID) [PMID 33961781]; RRP12 (IntAct/BioGRID) [PMID 24778252, 33961781, 34816099]; RRP15 (IntAct/BioGRID) [PMID 33961781, 34816099]; RRP1B (IntAct/BioGRID) [PMID 33961781, 34816099]; RRP9 (BioGRID) [PMID 24778252, 33961781]; RRS1 (IntAct/BioGRID) [PMID 24778252, 34816099]; RSBN1 (IntAct/BioGRID) [PMID 33961781, 34816099]; RSBN1L (BioGRID) [PMID 33961781]; RSL1D1 (IntAct/BioGRID) [PMID 33961781, 34816099]; RSL24D1 (BioGRID) [PMID 33961781]; RTCB (IntAct) [PMID 34816099]; RTRAF (IntAct) [PMID 34816099]; RUSF1 (IntAct) [PMID 34816099]; RUVBL2 (IntAct) [PMID 34816099]; SART1 (IntAct) [PMID 34816099]; SCAF1 (BioGRID) [PMID 33961781]; SCAF11 (IntAct) [PMID 34816099]; SCAF4 (IntAct) [PMID 34816099]; SEPHS1 (IntAct) [PMID 34816099]; SETD2 (IntAct) [PMID 34816099]; SF3B1 (IntAct/BioGRID) [PMID 33961781, 34816099]; SF3B2 (IntAct/BioGRID) [PMID 24778252, 33961781, 34816099]; SF3B3 (IntAct) [PMID 34816099]; SF3B4 (IntAct) [PMID 34816099]; SIK3 (IntAct) [PMID 34816099].
LIN28A interacts with SIN3B (IntAct) [PMID 34816099]; SKIC2 (BioGRID) [PMID 33961781]; SKIC3 (BioGRID) [PMID 33961781]; SLC25A13 (IntAct) [PMID 34816099]; SLC25A6 (IntAct) [PMID 34816099]; SLX9 (BioGRID) [PMID 33961781]; SMARCA4 (IntAct) [PMID 34816099]; SMARCB1 (IntAct) [PMID 34816099]; SMARCC1 (IntAct) [PMID 34816099]; SMARCC2 (IntAct) [PMID 34816099]; SMARCD1 (IntAct) [PMID 34816099]; SMARCD3 (IntAct) [PMID 34816099]; SMARCE1 (IntAct) [PMID 34816099]; SMNDC1 (IntAct) [PMID 34816099]; SND1 (BioGRID) [PMID 24778252]; SNRNP200 (IntAct) [PMID 34816099]; SNRNP70 (BioGRID) [PMID 24778252]; SNRPA (BioGRID) [PMID 24778252]; SNRPA1 (IntAct) [PMID 34816099]; SNRPB (IntAct/BioGRID) [PMID 24778252, 34816099]; SNRPB2 (BioGRID) [PMID 24778252]; SNRPC (IntAct) [PMID 34816099]; SNRPD1 (IntAct) [PMID 34816099]; SNRPF (BioGRID) [PMID 24778252]; SNRPG (BioGRID) [PMID 24778252].
LIN28A interacts with SNRPN (IntAct) [PMID 34816099]; SNU13 (BioGRID) [PMID 24778252]; SNX9 (IntAct) [PMID 34816099]; SOX1 (IntAct) [PMID 34816099]; SOX2 (IntAct) [PMID 25702638, 34816099]; SP3 (IntAct) [PMID 34816099]; SPATS2 (IntAct) [PMID 34816099]; SPATS2L (IntAct/BioGRID) [PMID 33961781, 34816099]; SPOP (IntAct) [PMID 34816099]; SPOUT1 (IntAct) [PMID 34816099]; SPTAN1 (IntAct) [PMID 34816099]; SPTBN1 (IntAct) [PMID 34816099]; SRBD1 (IntAct) [PMID 34816099]; SREK1 (BioGRID) [PMID 24778252, 33961781]; SRP14 (IntAct/BioGRID) [PMID 24778252, 34816099]; SRP68 (BioGRID) [PMID 33961781]; SRP72 (IntAct/BioGRID) [PMID 24778252, 33961781, 34816099]; SRPK1 (IntAct) [PMID 34816099]; SRPK2 (IntAct) [PMID 34816099]; SRRM1 (BioGRID) [PMID 24778252]; SRRM2 (IntAct) [PMID 34816099]; SRRT (IntAct/BioGRID) [PMID 24778252, 34816099]; SRSF1 (IntAct/BioGRID) [PMID 33961781, 34816099]; SRSF10 (IntAct/BioGRID) [PMID 33961781, 34816099]; SRSF12 (BioGRID) [PMID 33961781].
LIN28A interacts with SRSF3 (IntAct) [PMID 34816099]; SRSF4 (IntAct) [PMID 34816099]; SRSF5 (IntAct/BioGRID) [PMID 33961781, 34816099]; SRSF6 (IntAct) [PMID 34816099]; SRSF7 (IntAct) [PMID 34816099]; SRSF9 (IntAct) [PMID 34816099]; SS18 (IntAct) [PMID 34816099]; SSB (IntAct/BioGRID) [PMID 24778252, 33961781, 34816099]; STAU1 (IntAct/BioGRID) [PMID 33961781, 34816099]; STAU2 (IntAct/BioGRID) [PMID 33961781, 34816099]; STK38 (BioGRID) [PMID 33961781]; STRAP (IntAct) [PMID 34816099]; STRBP (IntAct/BioGRID) [PMID 24778252, 34816099]; STT3B (IntAct) [PMID 34816099]; SUGP2 (IntAct/BioGRID) [PMID 33961781, 34816099]; SUPT6H (IntAct) [PMID 34816099]; SUPV3L1 (BioGRID) [PMID 33961781]; SURF6 (BioGRID) [PMID 24778252]; SYNCRIP (IntAct) [PMID 34816099]; TAF15 (IntAct) [PMID 34816099]; TCOF1 (BioGRID) [PMID 24778252]; TFG (IntAct) [PMID 34816099]; TGS1 (BioGRID) [PMID 24778252]; THAP12 (BioGRID) [PMID 33961781]; THUMPD1 (BioGRID) [PMID 33961781].
LIN28A interacts with THUMPD3 (BioGRID) [PMID 33961781]; TJP1 (IntAct) [PMID 34816099]; TMA16 (IntAct) [PMID 34816099]; TOE1 (BioGRID) [PMID 33961781]; TOP1 (IntAct) [PMID 34816099]; TPPP (BioGRID) [PMID 33961781]; TRA2A (IntAct) [PMID 34816099]; TRA2B (IntAct) [PMID 34816099]; TRIM25 (BioGRID) [PMID 25457611]; TRIM28 (IntAct/BioGRID) [PMID 34816099, 35262736]; TRIM50 (BioGRID) [PMID 28431233]; TRIM71 (IntAct/BioGRID) [PMID 24778252, 33961781, 34816099]; TRPT1 (IntAct) [PMID 34816099]; TRUB2 (BioGRID) [PMID 33961781]; TSR1 (BioGRID) [PMID 24778252]; TUBA1A (IntAct) [PMID 34816099]; TUBA1B (IntAct/BioGRID) [PMID 24981860, 34816099]; TUBA1C (IntAct) [PMID 34816099]; TUBA8 (IntAct) [PMID 34816099]; TUBB (IntAct) [PMID 34816099]; TUBB2A (IntAct) [PMID 34816099]; TUBB2B (IntAct) [PMID 34816099]; TUBB3 (IntAct) [PMID 34816099]; TUBB4B (IntAct) [PMID 34816099]; TUBB6 (IntAct) [PMID 34816099].
LIN28A interacts with TUFM (IntAct) [PMID 34816099]; TUT4 (IntAct) [PMID 19703396]; TUT7 (BioGRID) [PMID 33961781]; U2AF1 (IntAct) [PMID 34816099]; U2AF2 (IntAct) [PMID 34816099]; U2SURP (IntAct/BioGRID) [PMID 33961781, 34816099]; UBAC2 (IntAct) [PMID 34816099]; UBE3A (BioGRID) [PMID 29511261]; UBR5 (IntAct) [PMID 34816099]; UNC45A (IntAct) [PMID 34816099]; UNC50 (BioGRID) [PMID 33961781]; UPF1 (IntAct/BioGRID) [PMID 24778252, 33961781, 34816099]; UPF3B (IntAct) [PMID 34816099]; USP10 (IntAct) [PMID 34816099]; USP28 (BioGRID) [PMID 30543854]; UTP3 (BioGRID) [PMID 33961781]; VMA21 (IntAct) [PMID 34816099]; WDR43 (BioGRID) [PMID 33961781]; WDR6 (IntAct) [PMID 34816099]; WTAP (IntAct) [PMID 34816099]; XRCC5 (IntAct) [PMID 34816099]; XRCC6 (IntAct) [PMID 34816099]; XRN1 (BioGRID) [PMID 33961781]; XRN2 (IntAct/BioGRID) [PMID 24778252, 34816099]; YBX1 (IntAct/BioGRID) [PMID 24981860, 33961781, 34816099].
LIN28A interacts with YBX3 (IntAct/BioGRID) [PMID 33961781, 34816099]; YTHDC1 (BioGRID) [PMID 33961781]; YTHDC2 (IntAct/BioGRID) [PMID 33961781, 34816099]; YTHDF1 (BioGRID) [PMID 33961781]; ZBTB11 (BioGRID) [PMID 24778252, 33961781]; ZC3H11A (BioGRID) [PMID 24778252]; ZC3H4 (IntAct) [PMID 34816099]; ZC3H8 (BioGRID) [PMID 33961781]; ZC3HAV1 (IntAct/BioGRID) [PMID 24778252, 33961781, 34816099]; ZCCHC3 (IntAct/BioGRID) [PMID 33961781, 34816099]; ZCCHC8 (IntAct) [PMID 34816099]; ZCCHC9 (IntAct) [PMID 34816099]; ZCRB1 (IntAct/BioGRID) [PMID 33961781, 34816099]; ZDHHC17 (IntAct/BioGRID) [PMID 24705354]; ZFP36 (BioGRID) [PMID 22210895]; ZFP64 (IntAct) [PMID 34816099]; ZFP91 (IntAct/BioGRID) [PMID 33961781, 34816099]; ZFR (IntAct/BioGRID) [PMID 33961781, 34816099]; ZNF16 (BioGRID) [PMID 33961781]; ZNF22 (BioGRID) [PMID 33961781]; ZNF275 (IntAct/BioGRID) [PMID 32296183]; ZNF326 (IntAct) [PMID 34816099]; ZNF346 (BioGRID) [PMID 33961781]; ZNF384 (BioGRID) [PMID 33961781]; ZNF48 (IntAct) [PMID 34816099].
LIN28A interacts with ZNF512 (IntAct/BioGRID) [PMID 33961781, 34816099]; ZNF574 (BioGRID) [PMID 33961781]; ZNF629 (BioGRID) [PMID 33961781]; ZNF638 (BioGRID) [PMID 33961781]; ZNF668 (BioGRID) [PMID 33961781]; ZNF672 (BioGRID) [PMID 33961781]; ZNF768 (BioGRID) [PMID 33961781]; ZNF770 (BioGRID) [PMID 33961781].